# negative regulation of peptidase activity

Organism: Arabidopsis thaliana
Source: Gene Ontology annotations
Aspect: biological process
Evidence codes: IDA direct assay

Any process that stops or reduces the rate of peptidase activity, the hydrolysis of peptide bonds within proteins.

Genes annotated directly (1):
- AT1G17860 (Kunitz family trypsin and protease inhibitor protein): involved in, IDA PMID:30042779

Identifier: GO:0010466
Parent terms: is a negative regulation of proteolysis; is a negative regulation of hydrolase activity; is a regulation of peptidase activity
